GO term: mRNA 5'-splice site recognition
Species: Aspergillus nidulans FGSC A4
Database: Gene Ontology annotations
Description: Recognition of the intron 5'-splice site by components of the assembling spliceosome.
Identifier: GO:0000395
Synonyms: nuclear mRNA 5' splice site recognition; nuclear mRNA 5'-splice site recognition
Parent terms: is a mRNA splice site recognition; part of mRNA cis splicing, via spliceosome
Aspect: biological process
Evidence codes: IBA biological aspect of ancestor; IEA electronic annotation

Genes annotated directly (2):
- AN1951: involved in, IBA; IEA
- ANIA_01635 (putative mRNA splicing protein (Prp39)): involved in, IBA
